Organism: Macaca mulatta
Source: Gene Ontology annotations
Aspect: biological process
Evidence codes: IEA electronic annotation

Genes annotated directly: involved in, IEA (5):
OPN5, TH, OPN4, SLC6A3, DRD2

GO term: hyaloid vascular plexus regression
The developmental process in which the hyaloid vascular plexus is destroyed as a part of its normal progression.
Identifier: GO:1990384
Parent terms: is a anatomical structure regression; part of camera-type eye development
